Organism: Homo sapiens
Source: Harmonizome dataset DisGeNET Gene-Disease Associations
Set type: disease
Association: gene-disease associations curated from genetic association studies
Measurement: genetic association by data aggregation from genome-wide association and other genetic association studies

Genes (13):
- PLEC (plectin)
- EPCAM (epithelial cell adhesion molecule)
- SKIC3 (SKI3 subunit of superkiller complex)
- ITGB4 (integrin subunit beta 4)
- MYO5B (myosin VB)
- FOXP3 (forkhead box P3)
- SKIC2 (SKI2 subunit of superkiller complex)
- IDO1 (indoleamine 2,3-dioxygenase 1)
- SMARCD2 (SWI/SNF related BAF chromatin remodeling complex subunit D2)
- ITGA6 (integrin subunit alpha 6)
- C5 (complement C5)
- IL6 (interleukin 6)
- PCSK1 (proprotein convertase subtilisin/kexin type 1)

Set: Intractable Diarrhea
Link: https://www.disgenet.org/browser/0/1/0/C0743178
